Organism: Mus musculus
Source: RegNetwork

Targets (242):
Abcb7, Abcc12, Abcg3, Ace2, Adam10, Agap1, Agfg1, Agr2, Aig1, Akt3, Anapc5, Ankub1, Arhgap24, Arhgef12, Arid4a, Arpc5l, Arvcf, Ash1l, Asic4, Asph, Atad2, Atp2a2, Atp6v1c1, Atrn, Atxn7,
B530045E10Rik, BC026585, BC055111, Bcat2, Bend7, Birc6, Btf3l4, Ca10, Ca7, Cacfd1, Cby2, Ccdc70, Cdc42bpb, Cdc42se2, Cdh17, Cdk17, Celsr3, Cenpi, Cep350, Cercam, Cfap119, Chm, Chp1, Clptm1, Cnksr2,
Cnot6, Col23a1, Cox6a2, Ctdnep1, Dcx, Ddx4, Defb1, Dlgap1, Dnah8, Dnajc11, Duoxa1, Eif2a, Elapor2, Eng, Enpp2, Ensa, Ets2, Fam241a, Fam98a, Fbxw7, Fcgr1, Fkbp1b, Fndc7, Folr1, Frmd6,
Fut8, Gas2l3, Gas5, Gjb6, Gjd2, Gm5478, Gpr101, H2az1, Hapstr1, Hdac7, Hddc3, Hdgf, Hivep3, Hlf, Hmbox1, Hsph1, Ide, Il36b, Ing3, Iqgap2, Kcnd3, Kcne5, Kcns3, Kctd9, Khdrbs1,
Klhdc3, Kxd1, Lhfp, Lhx9, Lin37, Lrrc42, Lrtm1, Lsm10, Ly6h, Ly9, Mafg, Man1a, Mapk4, Mapk6, Mapkap1, Marchf6, Mbnl2, Mccc2, Mctp2, Mphosph6, Mr1, Mtf1, Mtg2, Mxi1, Mylip,
Ndufa8, Nefm, Nfatc2, Nin, Nipbl, Nol11, Nol3, Nr1h3, Nrip3, Nup98, Odc1, Opa1, Opcml, Osbpl8, Pacsin1, Pafah1b1, Pcnx1, Pde1a, Pdgfrl, Pdp1, Peli1, Pfkfb3, Pfn4, Pgm3, Phf6,
Phip, Pigh, Pik3r3, Plk3, Pmis2, Pnn, Pold4, Polr3d, Pon1, Ppip5k1, Ppp2ca, Prmt8, Prrt3, Psmc6, Ptger2, Ptpn1, Ptpn14, Ptprr, Qki, Qrich1, Rad21, Rbm3, Rcl1, Rcor2, Rcsd1,
Rell2, Reps1, Rgs1, Rgs9, Rhebl1, Rictor, Rnf145, Rnf19a, Ror1, Rpain, Rpn2, Rrh, Samd9l, Schip1, Scn7a, Scn8a, Selenoi, Sema6b, Set, Setdb1, Sgms1, Sh3pxd2a, Shfl, Sipa1l2, Slc16a1,
Slc1a2, Slc36a2, Slc38a4, Slc8a1, Smad1, Smarca4, Smarcd2, Smg1, Snrpa, Spata9, Spmap2l, Sppl3, Srpk2, Srsf1, Stat2, Supt5, Syncrip, Syne1, Syt9, Taf5, Tagln2, Tanc2, Tank, Taok1, Tgm3,
Tnf, Tnrc6b, Tpx2, Ttbk2, Ttc24, Unc13c, Usp3, Usp48, Vash2, Wdr26, Wipf1, Zbtb11os1, Zbtb8a, Zdhhc14, Zeb2, Zmym4, Zpld1

Regulator: mmu-miR-654-3p
